Organism: Homo sapiens
Source: Harmonizome dataset GAD Gene-Disease Associations
Set type: disease
Association: gene-disease associations curated from genetic association studies
Measurement: genetic association by data aggregation from genome-wide association and other genetic association studies

Genes (14):
LTA, IL6, TNF, SERPINE1, MBL2, TNFRSF1B, TLR2, IL5, TLR4, MASP2, NOD1, IL10, NOD2, IL4

Gene set: bacteremia;
An infection that has as part bacteria located in the blood. (Infectious Disease Ontology, IDO_0000506)
